ADAMTS7 (Homo sapiens): relations recorded in MSigDB transcription factor motif sets

ADAMTS7 has its expression controlled by ETS2; SP3.